# sister chromatid segregation (GO:0000819)

Organism: Danio rerio
Source: FishEnrichr library GO Biological Process 2018
Set type: genes annotated to a Gene Ontology biological process

Genes (15):
- cdca8 (cell division cycle associated 8)
- cdca9 (cell division cycle associated 9)
- dsn1 (DSN1 component of MIS12 kinetochore complex)
- hira (histone cell cycle regulator a)
- kif18a (kinesin family member 18A)
- mis12 (MIS12 kinetochore complex component)
- ncapd2 (non-SMC condensin I complex, subunit D2)
- ncapg (non-SMC condensin I complex, subunit G)
- ncaph (non-SMC condensin I complex, subunit H)
- nsl1 (NSL1 component of MIS12 kinetochore complex)
- ran (RAN, member RAS oncogene family)
- recql5 (RecQ helicase-like 5)
- top2a (DNA topoisomerase II alpha)
- top2b (DNA topoisomerase II beta)
- tubg1 (tubulin, gamma 1)
